FOLR3
Homo sapiens, Harmonizome dataset Pathway Commons Protein-Protein Interactions

folate receptor 3 (gamma). This gene encodes a member of the folate receptor (FOLR) family, members of which have a high affinity for folic acid and for several reduced folic acid derivatives, and mediate delivery of 5-methyltetrahydrofolate to the interior of cells. This gene includes two polymorphic variants; the shorter one has two base deletion in the CDS, resulting in a truncated polypeptide, compared to the longer one. Both protein products are constitutively secreted in hematopoietic tissues and are potential serum marker for certain hematopoietic malignancies. The longer protein has a 71% and 79% sequence homology with the FOLR1 and FOLR2 proteins, respectively. [provided by RefSeq, Jul 2008] (NCBI Entrez Gene Database, 2352)

Link: http://www.ncbi.nlm.nih.gov/gene/2352
Set type: interacting protein
Association: protein-protein associations from low-throughput or high-throughput protein-protein interaction data
Measurement: association by data aggregation

Genes (1):
RNF115
